Transcription factor: CNOT8 (CCR4-NOT transcription complex subunit 8)
Species: Homo sapiens
Database: TFLink, small- and large-scale evidence

Targets (3):
- MSMB (microseminoprotein beta)
- PMP22 (peripheral myelin protein 22)
- PXMP2 (peroxisomal membrane protein 2)
